Organism: Homo sapiens
Source: miEAA, miRPathDB GO Biological process mature

microRNAs (1):
- hsa-miR-34a-5p

microRNA set: negative regulation of mitochondrial membrane permeability involved in apoptotic process
